pseudohypoparathyroidism
Homo sapiens, GenCC gene-disease validity submissions

Identifier: MONDO:0019992

Genes (1):
- GNAS (GNAS complex locus): definitive (autosomal dominant, G2P) PMID:1505964 PMID:2122458
